PAXBP1
Homo sapiens, miEAA, miRTarBase mature

microRNAs (10):
- hsa-miR-196b-5p
- hsa-let-7d-5p
- hsa-let-7a-5p
- hsa-miR-1-3p
- hsa-miR-4775
- hsa-miR-32-3p
- hsa-miR-421
- hsa-miR-27b-3p
- hsa-miR-548c-3p
- hsa-miR-155-5p
